Giant platelet (morphologic abnormality)
Homo sapiens, DisGeNET, all sources

UMLS: C0333864
Class: Finding

Score 0.1 to 0.3 (10):
CD36 GP1BA GP1BB GP9 ITGA2B ITGB3 MYH9 SLC35A1 ABCG5 ABCG8
